RPUSD1 (Homo sapiens): relations recorded in curated interaction databases

RPUSD1 interacts with APEX1 (BioGRID) [PMID 28986522]; FOXJ1 (IntAct/BioGRID) [PMID 21988832]; HNRNPCL2 (IntAct/BioGRID) [PMID 30021884]; PTEN (BioGRID) [PMID 33961781]; SPRED1 (IntAct) [PMID 32814053]; TP53 (BioGRID) [PMID 32807901].